Compounds and their targets, Probes & Drugs
Organism: Homo sapiens

TESTOSTERONE UNDECANOATE: AR (agonist; drug target)
drostanolone propionate: AR (agonist; drug target)
TESTOSTERONE CYPIONATE: AR (agonist; drug target); ESR1 (inhibitor); NR3C2 (antagonist)
TESTOSTERONE ENANTHATE: AR (agonist; drug target); ESR1 (inhibitor); NR3C2 (antagonist)
ARD-69: AR (antagonist; biochemical pActivity 7.23; cellular pActivity 9.07); VHL (cellular pActivity 9.07)
TRC-253: AR (antagonist; biochemical pActivity 7.35; cellular pActivity 7.35)
PF-998425: AR (antagonist; biochemical pActivity 7.3; cellular pActivity 7.37)
Proxalutamide: AR (antagonist; biochemical pActivity 7.49; drug target)
Clascoterone: AR (antagonist; biochemical pActivity 7.4; cellular pActivity 7.35; drug target)
Darolutamide: AR (antagonist; biochemical pActivity 7.59; cellular pActivity 6.34; drug target); PGR (antagonist)
Ketodarolutamide: AR (antagonist; biochemical pActivity 7.6; cellular pActivity 6.8)
Rezvilutamide: AR (antagonist; drug target)
OSATERONE ACETATE: AR (antagonist; drug target)
PD218102: AR (biochemical pActivity 4.11)
EQUOL: AR (biochemical pActivity 4.13); ESR1 (biochemical pActivity 5.23); ESR2 (agonist; biochemical pActivity 5.25; drug target)
FLUTIAZIN: AR (biochemical pActivity 4.17)
Bisphenol B: AR (biochemical pActivity 4.42)
AR antagonist 3: AR (biochemical pActivity 4.43; cellular pActivity 6.33)
TALERANOL: AR (biochemical pActivity 4.61); ESR2 (biochemical pActivity 6.9)
o,p'-DDE: AR (biochemical pActivity 4.69)
PD182938: AR (biochemical pActivity 4.73; cellular pActivity 5.48)
Nonoxinolum: AR (biochemical pActivity 4.74)
MESTEROLONE: AR (biochemical pActivity 4.74); SHBG (biochemical pActivity 9.6)
PD015520: AR (biochemical pActivity 4.79)
AC 45594: AR (biochemical pActivity 4.83); NR5A1 (biochemical pActivity 5.14)
EPI-506: AR (biochemical pActivity 5.02)
HPTE: AR (biochemical pActivity 5.04); ESR2 (antagonist; biochemical pActivity 7.64; cellular pActivity 7.81); ESR1 (cellular pActivity 7.44)
EPI-001: AR (biochemical pActivity 5.22; cellular pActivity 4.43)
Dieldrin: AR (biochemical pActivity 5.25); MAPK14 (biochemical pActivity 4.37)
betamethasone: AR (biochemical pActivity 5.32); PGR (biochemical pActivity 4.94); NR3C1 (agonist; biochemical pActivity 8.11; cellular pActivity 8.28; drug target)
PD217481: AR (biochemical pActivity 5.42)
BETAMETHASONE VALERATE: AR (biochemical pActivity 5.62); PGR (biochemical pActivity 6.89); NR3C1 (agonist; biochemical pActivity 8.4; drug target)
androstanol: AR (biochemical pActivity 5.77)
PROMEGESTONE: AR (biochemical pActivity 5.88); PGR (agonist; biochemical pActivity 9.4; cellular pActivity 9.63)
PD128302: AR (biochemical pActivity 5.8; cellular pActivity 5.78)
PD086279: AR (biochemical pActivity 5.9); NR3C1 (biochemical pActivity 5.27); PGR (biochemical pActivity 7.0; cellular pActivity 5.98)
PD182245: AR (biochemical pActivity 5.94); SRD5A1 (biochemical pActivity 8.02); SRD5A2 (biochemical pActivity 8.02)
LG-120838: AR (biochemical pActivity 6.07; cellular pActivity 5.97); NR3C1 (cellular pActivity 6.12); PGR (biochemical pActivity 9.18; cellular pActivity 7.9)
CP-409069: AR (biochemical pActivity 6.19); NR3C1 (biochemical pActivity 9.77; cellular pActivity 8.33)
PD089532: AR (biochemical pActivity 6.19); PGR (biochemical pActivity 5.62); NR3C1 (cellular pActivity 7.23)
